# tollip

Organism: Homo sapiens
Source: Harmonizome dataset GeneRIF Biological Term Annotations
Set type: biological term
Association: gene-biological term associations from literature-supported statements describing functions of genes
Measurement: association by literature curation

toll interacting protein. This gene encodes a ubiquitin-binding protein that interacts with several Toll-like receptor (TLR) signaling cascade components. The encoded protein regulates inflammatory signaling and is involved in interleukin-1 receptor trafficking and in the turnover of IL1R-associated kinase. [provided by RefSeq, Aug 2011] (NCBI Entrez Gene Database, 54472)

Genes (10):
ELF1, IL1A, IL1RAP, IRAK1, RAC1, TLR2, TLR4, TLR8, TOLLIP, TOM1
